FOXA3 (forkhead box A3)
Homo sapiens, ChEA3, ARCHS4 co-expression library

Content: the 300 genes whose expression follows the factor's most closely across public RNA-seq samples

Co-expressed genes (300):
HNF4A, SERPINF2, F2, FABP1, PROC, RAB17, SEMA4G, SERPIND1, GJB1, ASGR2, ASGR1, FGFR4, APOH, ITIH2, AHSG, SLC39A5, TRIM15, ALB, ITIH3, SERPINA1, PAH, MST1, ADH1C, HPN, VTN,
PCK2, C5, ITIH1, TST, FTCD, TF, SLC39A14, ADH6, SERPINA11, MAT1A, MST1P2, EPS8L3, A1CF, HPX, VIL1, NR1I2, F7, LGALS4, PLG, AMBP, CYP4F12, C8A, ANG, SERPINA4, ABCG8,
AGXT, LSR, IHH, C2, FGA, CGN, CPB2, APOC4-APOC2, C8B, F11, EPCAM, CLRN3, SERPINC1, SLC22A7, SERPINA7, MOGAT2, CYP4F2, F12, SLC38A3, FAM3D, SLC17A2, ORM2, TMEM82, FETUB, ARHGEF16,
SLC2A2, CDX1, RNF128, SELENOP, KHK, ITIH4, PRODH2, DUSP9, APOB, FGL1, APOM, PON1, HAO1, SLC25A47, ZG16, AMN, MTTP, ANGPTL3, TMPRSS6, GLYCTK, REEP6, AGT, PRAP1, HGD, CLDN7,
MISP, CDC42EP5, CREB3L3, APOC1, AFM, MUC13, GPT, CFHR2, CYP2E1, TM4SF5, CYP2C18, ENTPD5, TSPAN8, INHBC, G6PC1, HRG, DPYS, CYP2C9, PHGR1, HYAL1, CCL15-CCL14, GSTA1, SMLR1, OTC, NR1H4,
RBP4, SERPINA5, HMGCS2, HGFAC, A1BG, F13B, CPN1, KNG1, CYP4A11, MLXIPL, KLKB1, GOLT1A, CES2, F9, AKR7A3, FGB, FGG, TFF3, FMO5, GPC3, ASL, HSD11B2, GMDS, PRR15L, ADH1A,
ENTPD8, GPX2, CDHR5, PCK1, UROC1, SLCO1B1, MBL2, CYP4A22, C3P1, EPS8L2, TMEM176A, GCGR, HABP2, SLC28A1, GPA33, PGLYRP2, CFI, PROZ, ISX, CFHR1, TMEM54, HSD17B6, CYP2A6, USH1C, ALDOB,
ABCG5, MTND4P20, FUT3, CAMSAP3, AKR1C4, CYP2D6, BAIAP2L2, F10, TDO2, KRT20, EPB41L4B, PLA2G12B, CAPN5, ADH4, TJP3, CDHR2, ALDH4A1, CYP2C8, QPRT, C8G, CYP2S1, CBLC, BAAT, ST6GALNAC1, RRBP1,
PLS1, PTPRH, HAAO, TMEM141, TMEM37, MMP15, CFB, ACY1, AADAC, APOA5, TMEM176B, EHHADH, C6, SULT2A1, APOC3, ANGPTL8, EPHX2, MYH14, CDH17, AOX1, C9, AGFG2, ACADS, SLC38A4, F5,
F11R, GPRC5C, SDCBP2, PCYT2, GYS2, B3GNT3, ERBB3, CP, PIPOX, SLC5A9, RGN, GBA3, TFR2, C4BPA, PRR15, SLC27A2, SPINK4, BHMT2, GUCY2C, SEPHS2, CPN2, MASP2, CEACAM1, EPHX1, GCKR,
ARG1, PPP1R14D, CYP8B1, RNASE4, SGK2, CLCA1, GUCA2A, MYO1A, C3, AGR2, DQX1, TM6SF2, C4A, BTNL3, LRP5, FMO3, CYP2B6, HAO2, CFHR3, ABCC6, PCBD1, GLTPD2, ARSL, NR2F6, STARD10,
HEPH, SLC17A4, SERPINA10, GC, SLC44A4, SLC17A9, AZGP1P1, APOA1, APCS, BHMT, TTC38, SLC35D2, RBP5, CYP2J2, NHERF4, SAA4, DIO1, MTARC2, SLC22A10, SEC16B, HPD, TMEM45B, BAIAP2L1, PCSK9, CLDN6
